Structure: Dd3 neuroblast
Species: Drosophila melanogaster
Database: Alliance of Genome Resources curated wild-type expression
Description: Neuroblast 3 of the dorsal deutocerebrum. It displays serial homology to NB3-3 (Urbach et al., 2016). It delaminates in late embryonic stage 8 (Urbach et al., 2016).
Identifier: FBbt:00005949
Parent terms: is a dorsal deutocerebral neuroblast

Genes expressed here (1):
- tll (tailless): (embryonic stage 10, in situ reporter) PMID:12835380; (embryonic stage 11, in situ reporter) PMID:12835380
